Organism: Homo sapiens
Source: DrugCentral

Targets (17):
- HTR1A (5-hydroxytryptamine receptor 1A): pKi 8.28; gpcr
- HTR3A (5-hydroxytryptamine receptor 3A): antagonist; mechanism of action; pKi 8.8; ion channel
- HTR4 (5-hydroxytryptamine receptor 4): pKi 6.85; gpcr
- CHRNA3 (cholinergic receptor nicotinic alpha 3 subunit): pKi 4.8; ion channel
- CHRNB2 (cholinergic receptor nicotinic beta 2 subunit): pKi 4.26; ion channel
- GLRA2 (glycine receptor alpha 2): antagonist; pKi 4.9; ion channel
- GLRB (glycine receptor beta): antagonist; pKi 5.3; ion channel
- HTR3B (5-hydroxytryptamine receptor 3B): pKi 8.8; ion channel
- SLC6A4 (solute carrier family 6 member 4): pKi 6.587; transporter
- CHRNB1 (cholinergic receptor nicotinic beta 1 subunit): pKi 4.57; ion channel
- CHRND (cholinergic receptor nicotinic delta subunit): pKi 4.57; ion channel
- CHRM5 (cholinergic receptor muscarinic 5): pKi 5.606; gpcr
- CHRNA4 (cholinergic receptor nicotinic alpha 4 subunit): pKi 4.26; ion channel
- CHRNG (cholinergic receptor nicotinic gamma subunit): pKi 4.57; ion channel
- CHRNA7 (cholinergic receptor nicotinic alpha 7 subunit): pKi 8.16; ion channel
- GLRA1 (glycine receptor alpha 1): antagonist; pKi 4.1; ion channel
- CHRNA1 (cholinergic receptor nicotinic alpha 1 subunit): pKi 4.57; ion channel

Compound: tropisetron
